# ketoprofen pharmacodynamics pathway

Organism: Rattus norvegicus
Source: Rat Genome Database Pathway Ontology annotations
Evidence codes: ISO sequence orthology

The pathway of ketoprofen-target interaction and of the biochemical or physiological responses to drug. Ketoprofen is an inhibitor of cyclooxygenase enzymes used in the treatment of inflammation and pain. Genetic variations can cause differences in the response of the organism to the drug.

Genes annotated directly: ISO from SMPDB (27):
Ptgs1, Cbr1, Cyp2j4, Gpx1, Alox5, Prxl2b, Ptgds, Tbxas1, Cyp4f6, Lta4h, Cyp2e1, Akr1c3, Alox12b, Ptges, Ptgis, Alox12, Cyp2b3, Alox15b, Cyp2c79, Ltc4s, Ephx2, Cyp2u1, Alox15, Ptgs2, Cyp4f18,
Ggt1, Pla2g4b

Identifier: PW:0001971
Parent terms: is a ketoprofen drug pathway
